# GATOR1 complex

Organism: Aspergillus nidulans FGSC A4
Source: Gene Ontology annotations
Aspect: cellular component
Evidence codes: IBA biological aspect of ancestor

A GTPase-activating protein (GAP) complex that regulates TORC1 signaling by interacting with the Rag GTPase. In human, the GATOR1 complex consists of DEPDC5, NPRL2, and NPRL3. In S. cerevisiae, this complex is referred to as SEACIT and contains the Iml1p, Npr2p, and Npr3p proteins.

Genes annotated directly (3):
- ANIA_00439 (nitrogen permease regulating protein NPR2): part of, IBA
- npr3: part of, IBA
- iml1 (GTPase-activating protein IML1): part of, IBA

Identifier: GO:1990130
Synonyms: IML1 complex; SEACIT complex
Parent terms: is a protein-containing complex; part of Seh1-associated complex
